Disease: amblyopia
Species: Rattus norvegicus
Database: Rat Genome Database disease ontology annotations
Description: An eye disease that is characterized by poor vision in one eye resulting from the brain failing to process inputs from one eye and over time favors the other eye. The weaker or lazy eye often wanders inward or outward.
Identifier: DOID:10376
Synonyms: amblyopias; Anisometropic Amblyopia; anisometropic amblyopias; Developmental Amblyopia; Developmental Amblyopias; lazy eye
Parent terms: is a eye disease; is a Vision Disorders; is a brain disease
Evidence codes: IEP expression pattern; ISO sequence orthology

Genes annotated directly (42):
- Gabrb2 (gamma-aminobutyric acid type A receptor subunit beta 2): ISO from ClinVar PMID:25741868
- Gmppb (GDP-mannose pyrophosphorylase B): ISO from ClinVar PMID:23768512
- Kcnq2 (potassium voltage-gated channel subfamily Q member 2): ISO from ClinVar PMID:23934111
- Mtfmt (mitochondrial methionyl-tRNA formyltransferase): ISO from ClinVar PMID:21907147
- Erbb3 (erb-b2 receptor tyrosine kinase 3): IEP PMID:34273906
- Erbb4 (erb-b2 receptor tyrosine kinase 4): IEP PMID:34273906
- Mrps34 (mitochondrial ribosomal protein S34): ISO from ClinVar PMID:25741868
- Puf60 (poly-U binding splicing factor 60): ISO from ClinVar PMID:25741868
- Polr3b (RNA polymerase III subunit B): ISO from ClinVar PMID:22036171
- Fgd1 (FYVE, RhoGEF and PH domain containing 1): ISO from ClinVar PMID:25741868
- Cacna1b (calcium voltage-gated channel subunit alpha1 B): ISO from ClinVar PMID:25741868
- Itpr1 (inositol 1,4,5-trisphosphate receptor, type 1): ISO from ClinVar PMID:10664581
- Ambn (ameloblastin): ISO from ClinVar PMID:25741868
- Cacna1a (calcium voltage-gated channel subunit alpha1 A): ISO from ClinVar PMID:25741868
- Nrg1 (neuregulin 1): IEP PMID:34273906
- Galc (galactosylceramidase): ISO from ClinVar PMID:25741868
- Kcnv2 (potassium voltage-gated channel modifier subfamily V member 2): ISO from ClinVar PMID:17896311
- Kmt2a (lysine methyltransferase 2A): ISO from ClinVar PMID:25741868
- Kif1a (kinesin family member 1A): ISO from ClinVar PMID:25741868
- Gnas (GNAS complex locus): ISO from ClinVar PMID:11600516
- Ctsa (cathepsin A): ISO from ClinVar PMID:25741868
- Ticam1 (TIR domain containing adaptor molecule 1): ISO from ClinVar PMID:25741868
- Arid1b (AT-rich interaction domain 1B): ISO from ClinVar PMID:25741868
- Foxp1 (forkhead box P1): ISO from ClinVar PMID:25741868
- Ptpn11 (protein tyrosine phosphatase, non-receptor type 11): ISO from ClinVar PMID:11992261
- Surf1 (SURF1, cytochrome c oxidase assembly factor): ISO from ClinVar PMID:17576681
- Magel2 (MAGE family member L2): ISO from ClinVar PMID:27195816
- Zc4h2 (zinc finger C4H2-type containing): ISO from ClinVar PMID:25741868
- Myo7a (myosin VIIA): ISO from ClinVar PMID:25741868
- Ttn (titin): ISO from ClinVar PMID:25741868
- Vwf (von Willebrand factor): ISO from ClinVar PMID:16985174
- Myo15a (myosin XVA): ISO from ClinVar PMID:15654330
- Psmd12 (proteasome 26S subunit, non-ATPase 12): ISO from ClinVar PMID:25741868
- Ppargc1a (PPARG coactivator 1 alpha): IEP PMID:20438809
- Neb (nebulin): ISO from ClinVar PMID:25741868
- Cacna1f (calcium voltage-gated channel subunit alpha1 F): ISO from ClinVar PMID:25741868
- Idua (alpha-L-iduronidase): ISO from ClinVar PMID:25741868
- Erbb2 (erb-b2 receptor tyrosine kinase 2): IEP PMID:34273906
- Tfap2a (transcription factor AP-2 alpha): ISO from ClinVar PMID:25741868
- Alx4 (ALX homeobox 4): ISO from ClinVar PMID:19692347
- Braf (B-Raf proto-oncogene, serine/threonine kinase): ISO from ClinVar PMID:17551924
- Tyr (tyrosinase): ISO from ClinVar PMID:13680365

Genes annotated directly: ISO from ClinVar (6):
- Nfasc (neurofascin)
- Cul4b (cullin 4B)
- Ankrd11 (ankyrin repeat domain 11)
- Dyrk1a (dual specificity tyrosine phosphorylation regulated kinase 1A)
- Ppp2r5d (protein phosphatase 2, regulatory subunit B', delta)
- Hivep2 (HIVEP zinc finger 2)
